# KB-1732A1.1

Organism: Homo sapiens
Source: miEAA, NPInter mature

microRNAs (33):
hsa-miR-532-3p hsa-miR-520b-3p hsa-miR-302b-3p hsa-miR-302d-3p hsa-miR-93-3p hsa-miR-373-3p hsa-miR-365a-3p hsa-miR-28-3p hsa-miR-185-3p hsa-miR-20b-3p hsa-miR-3666 hsa-miR-4306 hsa-miR-301b-3p hsa-miR-106b-3p hsa-miR-526b-3p hsa-miR-130a-3p hsa-miR-302e hsa-miR-520c-3p hsa-miR-365b-3p hsa-miR-4295 hsa-miR-302a-3p hsa-miR-372-3p hsa-miR-520a-5p hsa-miR-519d-3p hsa-miR-106a-3p
hsa-miR-520d-5p hsa-miR-301a-3p hsa-miR-3184-3p hsa-miR-708-3p hsa-miR-520e-3p hsa-miR-130b-3p hsa-miR-1306-3p hsa-miR-454-3p
